Gene set: Mucin Production in Goblet Airway Epithelial Cells
Species: Homo sapiens
Database: Enrichr library Elsevier Pathway Collection
Set type: genes taking part in a curated pathway
Resource: http://www.transgene.ru/disease-pathways/

Genes (47):
TLR4 JAK1 IL4 IL6ST MYD88 IL13RA2 STAT6 MAP3K7 TLR5 MAP2K6 TICAM1 IL13RA1 MUC5AC STAT3 IL4R MUC5B FOXA2 JAK2 RAF1 HIF1A MAPK1 MAP2K3 IL6R GRB2 IKBKE
MAP2K4 SP1 TIRAP TLR2 SHC1 IRAK4 IL13 MAP2K1 TGFA MAPK8 TYK2 SOS1 MUC2 MAP2K2 IRAK1 MAP3K1 TICAM2 EGFR MAP2K7 IL6 TRAF6 NFKBIA
